Transcription factor: LEUTX (leucine twenty homeobox)
Species: Homo sapiens
Database: ChEA3 tissue library, brain
Content: genes co-expressed with the factor in samples of this tissue

Co-expressed genes (300):
RPS20P23, OR10J2P, BECN2, RP11-108F13.2, MTND1P2, LHFPL7, AC090958.5, RP11-91P24.3, RP11-302F12.1, HOXC13, RP11-816B4.1, OTOP1, CH17-248H7.3, ZNF692, SLC26A3, RHEBP3, CH17-164J11.1, AMD1P3, HNRNPA1P27, PRKCD, RP11-459D20.1, PP2D1, VSIG10, BNIP3P39, LINC00266-2P,
ZNF839P1, HIVEP1, ENPP7P1, SIGLEC9, RP5-1041C10.3, C4orf17, PLK4, CRISPLD1, PLXNC1, CNNM4, EIF1P6, ARL9, OR10AB1P, SEPHS2, PSAPL1, PVRIG, GAPDHP32, MBTPS1, IL17REL, SF3B3, TMEM177, KIF14, TTC4P1, USE1, ACSM5,
SIRPD, ZNF814, TENT5A, RP11-631M6.3, UBE2V1P6, ST3GAL6, SPG21, MTND5P21, CDK20, CDNF, SPEN, EDN1, UBTFL3, AC007347.1, CATSPERE, NKAPL, DARS1, RSU1P1, RAD54B, RP11-123C21.2, TRMT13, TRAPPC11, LNPK, CTD-2301A4.3, SIGLEC6,
IGHVII-28-2, ZNF887P, RP11-490K7.4, RPL18AP7, DIXDC1, CYCSP35, NXF1, SLC6A19, GAGE1, KIF13A, ADAT1, PPOX, RPL12P44, RP4-614O4.11, RP11-46D6.5, AASS, MARK2P4, ZNF570, FAM184A, COL9A1, CCNB1IP1, PSAT1P3, MKI67, VTI1A, STAG3,
AC009060.2, RP11-411B10.4, ZNF821, RP11-597G23.1, RANBP17, PLA2G4F, MTHFD1L, AK4P4, METTL4, BNIP3P37, SLC8A3, TSACC, KCNC4, PYDC1, ZSCAN31, NPC1L1, USP9YP21, SEPTIN14P12, AC009022.1, TAS2R30, EEIG2, NPAP1P3, TPTE2P2, SLC35F3, RP11-819M15.2,
GSTM3, SAMD7, CHMP1B2P, TRUB1, DUX4L50, TG, CTC-421K24.1, CHIAP2, TEAD3, NDNF, RP11-326C3.16, RP11-848G14.2, RB1, MRPS18B, RP3-415N12.1, ADNP2, PAWR, ASXL2, WAC, RP11-678L1.1, ANKRD36BP1, TCEAL1, EXOC3L2, RP11-1114A5.6, TWIST1,
NLRP9, CTB-134H23.2, AC109486.1, EVC2, RP11-524C21.1, OXA1L, LAMA2, ZNF839, AP000654.5, IFT81, PIAS1, MCOLN2, SYNE4, RAD52, PES1P2, MMRN2, RP11-15H20.8, ADAD2, ZFX, P2RY6, JARID2, TBX19, AC004076.7, ARRDC5, TAF7L,
TEP1, PPIP5K2, SALL3, METTL17, OGN, RP11-205M3.1, AC016894.1, TMEM78, KLRG1, NBEAP1, ADH6, RP11-1305N21.3, TBC1D24, ZNF20, GDNF, SLC22A11, PHLDB3, CUL7, CBX8, TUBA3D, CARD8, CFDP1, EOLA2, YTHDF1, CCNB2,
SBF2, UBE2B, TLR2, PPIAL4A, RP11-529H22.1, VCAM1, RP11-533F5.2, TMEM43, INPP5E, OSBPL2, ESPL1, MOB3B, CNN2P1, SRI, RP11-108M9.5, LRRC10, TRMT10A, RP1-224A6.8, GALR1, BSND, TTC39A, GFM2, PLRG1, FBXO46, CHRM5,
TPM3P1, MYBL1, RP5-874C20.6, TRPC3, FCRL3, PPARG, GPBP1, KRT18P12, METTL25B, DUX4L27, ZSCAN2, FRAT2, SDCCAG8, SDHCP3, ITGB1BP1, RP1-261D10.1, HSD3B7, TOB1, RP11-364M6.1, RPGRIP1, RP11-235E17.2, ENTREP3, POLR2J2, PRSS8, BTBD19,
KRT26, FMO5, ACOT4, FHAD1, MARK3, BMPR1B, IGHVII-44-3, AC096775.2, BIRC2, PIM2, CTD-2501B8.1, AUTS2, RP11-674E16.1, WDR27, SLC35B2, RECQL5, EAF1, RGS22, HPR, NDC80, IGSF6, PPT1, RPS26P55, RCOR3, PPID,
SMIM7, FAM120AOS, PFDN1, AC108925.1, RP11-232D9.4, PABPC1P3, ATP8B3, PLCE1, GTF3A, AC016712.1, PLEKHF2, DNAJC24, DMBT1L1, CLDN16, FILIP1, CDKL1, KANSL1, ZNF850, CYCSP52, MID1, EPHA1, MYOM3, WFDC1, STX18, EML4
